microRNA set: Endothelial Cells
Species: Mus musculus
Database: miEAA, miRWalk Organs mature

microRNAs (6):
mmu-miR-100-3p, mmu-miR-100-5p, mmu-miR-126a-3p, mmu-miR-15a-5p, mmu-miR-29c-3p, mmu-miR-34a-5p
